Curated Gene Ontology annotations of one organism
Evidence codes: ISS sequence or structural similarity

mitochondrial inner membrane (cellular component, GO:0005743)
- mt-cyb (Cytochrome b): located in, ISS
- mt-co3 (Cytochrome c oxidase subunit 3): located in, ISS
- mt-co2 (Cytochrome c oxidase subunit 2): located in, ISS
- mt-co1 (Cytochrome c oxidase subunit 1): located in, ISS

proton-transporting ATP synthase complex (cellular component, GO:0045259)
- mt-atp6 (ATP synthase F(0) complex subunit a): part of, ISS

respiratory chain complex I (cellular component, GO:0045271)
- MT-ND4L (NADH-ubiquinone oxidoreductase chain 4L): part of, ISS

respiratory chain complex IV (cellular component, GO:0045277)
- mt-co3: part of, ISS
- mt-co2: part of, ISS
- mt-co1: part of, ISS

proton motive force-driven ATP synthesis (biological process, GO:0015986)
- mt-atp6: involved in, ISS

proton transmembrane transport (biological process, GO:1902600)
- mt-atp6: involved in, ISS

NADH dehydrogenase (ubiquinone) activity (molecular function, GO:0008137)
- MT-ND4L: enables, ISS

cytochrome-c oxidase activity (molecular function, GO:0004129)
- mt-co3: enables, ISS
- mt-co2: enables, ISS
- mt-co1: enables, ISS

proton channel activity (molecular function, GO:0015252)
- mt-atp6: enables, ISS

Organism: Formosania lacustris
